Organism: Homo sapiens
Source: Enrichr library BioPlex 2017
Set type: proteins that physically interact with the named protein or belong to its complex
Resource: http://bioplex.hms.harvard.edu/

Genes (11):
ABTB1 CASQ2 CETN1 FHL3 GSTA1 KBTBD7 NAP1L5 POLE2 PPP2R2D PRICKLE3 ZNRD2

Set: ZNF295
